# Tmem183a

Organism: Mus musculus
Source: miEAA, NPInter mature

microRNAs (4):
- mmu-miR-141-3p
- mmu-miR-200a-3p
- mmu-miR-21a-3p
- mmu-miR-350-3p
